CGGBP1 (CGG triplet repeat binding protein 1)
Homo sapiens, ChEA3 tissue library, hematopoietic

Content: genes co-expressed with the factor in samples of this tissue

Co-expressed genes (300):
RP11-420L9.2, RP11-752P2.1, PTH2, RP11-69H14.9, CTB-23I7.1, MLYCD, PSMA6P2, MYB, RPL26P3, LINC03040, TMEM163, RP11-592P9.3, NCAPD2, CDC50A, HNRNPA2B1, RP11-78F17.3, SRSF2, RP1-228P16.1, SRSF1, CDK2, NDUFB10P1, SELENON, HNRNPUL2, HNRNPA3, PSMD10P3,
PRKAR1A, DDX17, RANP8, RP11-20I20.1, PLAC1, LMBRD1, SLC71A1, RP11-83A24.1, PRC1, RP3-323K23.3, CTB-60E11.12, HNRNPD, GLYATL1P2, TFDP1, TOMM20P2, RP11-602M11.4, KHDRBS1, H3-3A, FMR1, TAF15, XXBAC-B562F10.12, ACTR2, RP11-80I15.1, ASXL2, CSDE1,
HNRNPK, YWHAG, RP11-481A20.10, NUDT21, SERBP1, RWDD2B, RP4-809F4.1, HNRNPAB, UBA52P6, PPP4R3B, THNSL1, FLI1, CANX, ARHGAP11A, UNC119B, GCNT7, TPT1, RPL6, ANP32A, C21orf140, ST13, CDK6, NUCLEOLIN, LPIN2, AC002400.1,
DEK, OR7E86P, STT3B, IGHVII-51-2, MTCYBP2, NDUFA8P1, PTMA, ELOCP28, RACGAP1, ZXDB, RFC3, NAA50, MCM6, GNA12, PIK3AP1, GLE1, RP11-686D22.6, IPMK, TRANK1, BAD, HNRNPH3, HMMR, CTD-2528L19.4, IFITM4P, APBB1,
SUCLA2P1, RAB14, RAB10, FKBP4, GTF2I, TUBB, AL161905.1, RP11-452K20.1, SLC12A6, SNX12, MBNL3, NUDT14, MRAS, NUCKS1, XRCC5, PPP3R1, HNRNPM, RPL29P2, G3BP1, MAT2A, DENND4B, NXT2, WDR82, ANGPT2, AC016549.1,
EIF4G2, CTB-179I1.1, UBTF, DYNLL2, METAP2, TRAPPC9, RP11-178L8.1, USP48, TYMS, PTGES3, LMNB1, USP34, YRDC, PSMD7P1, CH17-8C20.5, LMO2, MED28P8, HMGB2, ICE1, AC009961.2, DHFR, ZNF697, FAM168B, LYPLA1, IPO7,
ZFAND5, HNRNPA1, NOP9, TRPA1, CUEDC2, NACA, FUS, SNRNP70, MRPL42P4, HIVEP2, RPL22, VN1R42P, EEF1B2, BORA, PSMC3IP, GGA2, DEXI, ACLY, RP11-624D20.1, SLC46A3, LMTK2, RPL23AP32, AZIN1, HLTF, HNRNPUL1,
OR9G4, RP4-816N1.8, EPDR1, SH3BP5L, YBX1, SRRM2, SVIL2P, RP1-272E8.1, DLGAP5, RPS4X, IPMKP1, SCCPDH, MAGEF1, PPID, ZNF664, HEATR1, STARD3, RETREG3, RP11-320L11.2, HNRNPA0, U2SURP, ANKRD20A18P, HSPA8, TRBJ1-3, RP1-121G13.3,
RP11-468E2.2, CPSF7, NPM1, TUBA1B, CASP7, KLHL42, TPGS2, WDR77, HMGN2P27, SMC4, SENP3, SMIM17, YPEL5P3, CD164, GGTLC2, PFN1P9, MCM8, TRBJ2-5, ASNSP3, RP11-1072N2.2, AC093716.1, ALDH3A2, BP-2171C21.2, ANP32B, TOP2A,
EIF3A, AADACP1, HMGCR, ZKSCAN8, KIF5B, EOLA2, RP11-1195F20.7, MTA1, ADD2, CRNKL1, RPL7P21, ATAD2B, FADS2, HMGCS1, USP12, NELL2, SLC26A2, FCF1P8, SMC1A, TMEM123, NUMA1, PARP16, HNRNPDL, EEF2K, PCGF3,
MPP2, TMPO, KDM5C, WDR5, CSK, ZBTB49, UGT2B26P, TIGD4, G3BP2, COX5BP7, RBM12, RP11-114F3.2, MTOR, PCNA, NIFKP9, RP11-340I6.4, PTBP3, RAN, SMARCA5, RIF1, ZMYND11, RP11-831F12.4, RP11-797H7.1, RP11-434D12.1, UBE2Q2P12,
TAF4, HDAC1, RP11-40H19.1, CEL, LGALS8, CKAP2, SEPTIN7, EEF1A1P25, TPX2, RP11-56M3.1, TNK2, SPTLC2, LARS1, WIPF1, AP2B1, ARHGEF18, CREBZF, RALBP1, HMGB1, SAFB, RP11-146F11.4, DIS3, ASPDH, KDM1A, ZBTB12
